# Negative Regulation of NLRP3 Inflammasome Complex Assembly (GO:1900226)

Organism: Homo sapiens
Source: Enrichr library GO Biological Process 2026
Set type: genes annotated to a Gene Ontology biological process
Resource: http://www.geneontology.org/

Genes (19):
ABHD17A, ABHD8, CARD8, CPTP, CSNK1A1, FBXL2, HSPA8, IRGM, LAMP2, MEFV, NLRC3, NLRP2B, PYDC1, PYDC2, TREM2, TRIM31, TRIM65, ZDHHC12, ZNFX1
